cd38
Homo sapiens, Harmonizome dataset GeneRIF Biological Term Annotations

CD38 molecule. CD38 is a novel multifunctional ectoenzyme widely expressed in cells and tissues especially in leukocytes. CD38 also functions in cell adhesion,signal transduction and calcium signaling. [provided by RefSeq, Jul 2008] (NCBI Entrez Gene Database, 952)

Set type: biological term
Association: gene-biological term associations from literature-supported statements describing functions of genes
Measurement: association by literature curation

Genes (64):
IGH TGFB1 CBL IL1B MIR125A AURKA PAWR TP53 ICOS TBX21 OXT CXCL8 MIR140 PRKG1 BST1 CD320 IFNG IFI16 ZAP70 PTPRC WWC1 RYR1 ITGAM PECAM1 MCL1
CD247 E2F2 ITGB1 CCR7 NRP1 ANPEP HLA-G CXCR1 OXTR SF3B1 IL6 ARNT2 CD38 DLL1 FCGR1A RPSA LCK CLLU1 CD44 IRF4 CD34 NFKB1 CD9 TNF IL22
PROM1 TCF3 TRPM2 MMP9 CD74 CD2 PIK3CA ABCB1 DUSP1 ATM NOTCH1 ITGA4 CTBP1 JAG1
